BIOCARTA_AMAN_PATHWAY
Mus musculus, MSigDB 2026.2.Mm, BioCarta pathways

Steps in the Glycosylation of Mammalian N-linked Oligosaccarides

Members (9):
Fut7, B3galt2, Fut4, St3gal4, Man2b1, Fut9, B3galt1, Man1a, St8sia4
